# cleavage involved in rRNA processing

Organism: Homo sapiens
Source: miEAA, miRPathDB GO Biological process mature

microRNAs (1):
- hsa-miR-16-5p
